# positive regulation of fever generation

Organism: Bos taurus
Source: Gene Ontology annotations
Aspect: biological process
Evidence codes: IEA electronic annotation

Any process that activates or increases the frequency, rate, or extent of fever generation.

Genes annotated directly (1):
- PTGS2 (prostaglandin-endoperoxide synthase 2): involved in, IEA

Further genes annotated to more specific terms (2):
TNFRSF11A, TNFSF11

Identifier: GO:0031622
Synonyms: positive regulation of pyrexia; up regulation of fever; up-regulation of fever; upregulation of fever
Parent terms: is a positive regulation of acute inflammatory response; is a regulation of fever generation; is a positive regulation of heat generation
Regulates: positively regulates fever generation
Child terms with annotated genes: positive regulation of fever generation by positive regulation of prostaglandin secretion (2)
